GO term: periciliary membrane compartment
Species: Xenopus tropicalis
Database: Gene Ontology annotations
Description: A plasma membrane region adjacent to the base of eukaryotic cilia and flagella that is enriched in endocytosis-associated proteins and vesicles and that appears to regulate ciliary membrane homeostasis.
Identifier: GO:1990075
Synonyms: PCMC
Parent terms: is a plasma membrane region
Aspect: cellular component
Evidence codes: IBA biological aspect of ancestor

Genes annotated directly (1):
- ndnfl1 (neuron-derived neurotrophic factor like 1): is active in, IBA
